Organism: Homo sapiens
Source: Enrichr library Rummagene transcription factors
Set type: gene sets mined from supplementary tables of open-access papers
Resource: https://rummagene.com/

Genes (324):
AANAT, ABHD10, ACACB, ACOXL, ACSL5, ACVR2A, ADGRL3, ADIPOQ, AFF2, AK2, AK5, AKAP12, ALDH7A1, ALOX5AP, AMOTL2, ANGPT1, ANK1, ANO2, ANTXR1, AQP4, ARFGAP2, ARID1B, ARL5C, ARPP21, AS3MT,
ASRGL1, ATF7, ATL2, ATP12A, ATP7A, ATP7B, AUTS2, AXIN2, AZIN1, B4GALT1, BAZ2B, BBX, BCL11A, BRDT, BZW2, CACNA1D, CACNG2, CALB1, CAMK2G, CAP2, CAPN13, CARTPT, CBFA2T3, CCN1, CDC27,
CDK20, CDK5RAP2, CDK8, CDKN1C, CELF1, CENPF, CEP57L1, CFLAR, CHL1, CHRAC1, CIBAR2, CKAP5, CLVS1, CNBD1, CNTNAP3, CNTNAP3B, CNTNAP3C, COG1, COX4I1, CPSF4L, CR2, CRTAP, CSNK1E, CSPG4, DACT1,
DDIT4, DEAF1, DLC1, DMD, DOCK2, DPY19L1, DSCAM, ECD, EEF2K, EFCC1, EFNB1, EIF3H, EIF4ENIF1, ENDOU, ENPP3, EPAS1, EPHA7, EPHB1, ERGIC2, ERH, ESR1, ESRP2, ETV1, EXOC4, FAM163B,
FAM174A, FAM180A, FBXL12, FBXO15, FBXO34, FBXO47, FBXW4, FEZF2, FGFR2, FKBP3, FOXK1, FUT8, GAL, GDI2, GNA15, GPIHBP1, GRAMD2B, GRB7, GULP1, HAPLN1, HDHD5, HHAT, HNRNPLL, HSDL2, IGSF10,
IGSF3, IL1RAPL1, ITGA11, IYD, IZUMO1, JAG1, JPH1, KAZN, KCNH5, KCNN2, KCTD16, KIAA1217, KLF17, KLHL4, KSR1, LAG3, LARGE1, LCTL, LEP, LETM2, LIMCH1, LMO4, LMO7, LMX1B, LRRC28,
LRRK1, LRTM1, LSAMP, LY86, LZTS3, MAGI2, MAK, MALT1, MAP2K6, MDGA1, MDGA2, METTL27, MEX3C, MGAT5, MNS1, MON2, MREG, MRPS10, MTMR7, MYCN, MYLIP, NAA20, NCOA1, NCS1, NDST4,
NEFH, NELL1, NIPA1, NPFFR2, NPY2R, NRDC, NT5C2, NTF3, NTRK2, NXPH1, NYX, ODAD1, OPALIN, P4HA2, PAG1, PAK1IP1, PAK3, PARN, PBX1, PDIA4, PDIA5, PDIA6, PEX2, PGBD1, PGBD2,
PGK2, PGM2L1, PIK3C2A, PIK3R5, PITPNM2, PLXDC2, POFUT3, POLL, POLR3K, POU4F1, PREX1, PRICKLE1, PRKAA2, PROCA1, PROK2, PROX1, PSD3, PSMG1, RAB10, RAB33A, RABGGTA, RALGDS, RASGRF1, RDH10, RFLNB,
RFX5, RNF128, ROBO1, ROBO2, RP1, RPAP3, RPP21, RPS4X, RRM1, RYR1, SAMD9L, SCN11A, SCNN1A, SCYL1, SEPSECS, SERTAD2, SFI1, SGMS2, SHISA2, SHQ1, SLC10A1, SLC16A5, SLC16A9, SLC30A10, SLC35B3,
SLC3A1, SLC44A1, SLC9A9, SLCO5A1, SLK, SMAD1, SMAP2, SMO, SNAI3, SNRPE, SOCS3, SPNS2, SPO11, SPSB1, SSH2, ST6GALNAC5, ST8SIA1, STIM1, STMN2, SULF1, SYF2, TAF1B, TAOK1, TBC1D1, TBC1D23,
TECRL, TGFBR2, TIAM1, TJP2, TLE4, TLE6, TMED8, TMED9, TMEM164, TMEM170A, TMEM212, TMEM215, TMSB4X, TNFSF14, TNK2, TOM1L2, TOX3, TPST2, TPTEP2-CSNK1E, TRAF2, TRIM33, TRO, TRPV4, TSPAN8, TXNL1,
TYRP1, UBE2U, UNC13B, UPB1, UQCC1, USP39, UTY, VAC14, VAV3, VSTM2L, VWA3B, VWF, WDR45B, WWC2, XBP1, XKR4, XPA, YBX3, ZBTB4, ZC3H12A, ZC3H18, ZDHHC15, ZFP36L2, ZSCAN10

Gene list: PMC8987207-DataSheet 1.xls-TF Targets Fig 2A-E2A DN4 ChIP-seq TCF3
Study: PMC8987207
